Organism: Homo sapiens
Source: miEAA, TransmiR Transcription factors precursor

microRNAs (3):
hsa-mir-10396a, hsa-mir-3648-2, hsa-mir-4485

microRNA set: HAND1
